Transcription factor: ZNF17 (zinc finger protein 17)
Species: Homo sapiens
Database: ChEA3 tissue library, breast
Content: genes co-expressed with the factor in samples of this tissue

Co-expressed genes (300):
HSP90AA5P, OR4A49P, RBMXL1, RP11-552E4.3, ZNF548, FAM163A, LSM3P4, OR2A14, OR4C9P, LAMTOR3P2, ARL4AP1, RP11-444B24.2, RP11-79J24.1, RP11-1324A7.2, ATP1B3P1, MTND2P3, AMER2, RNASE11, RP11-655B23.1, AGGF1P8, RP11-667K14.8, FAUP2, RP11-756D7.1, TRAV8-3, RP11-281O15.5,
NXT1P1, GPR75, PSMD11, PMS2P11, RP11-368M16.8, ZMYM6, RP11-382D8.3, AGGF1P7, C12orf56, RBMXP1, SUCLG2P2, RPS27AP14, RP11-262M14.2, RP11-271K11.1, AC002400.1, RPL5P19, FLVCR1, CTD-3214H19.12, RP1-15D7.1, PRMT1P1, ACTBP12, SEC14L3, PSMA6P1, PPP6R2P1, AC105443.2,
OR2A25, USP11, NXT1, PLEKHA3P1, RP11-129H15.4, EBLN2, RP11-74M13.5, IGHV3-35, AGGF1P4, RP11-182N22.7, RFC5, RP11-381O7.3, AGGF1P5, ZNF663P, KRT8P17, USP16, CTD-3222D19.2, FAUP1, SETD1A, TOX4P1, RBM48, FBXW4P1, TEX13A, ZNF44, HLA-T,
RPL7P56, AC131097.4, HSFY1, TRIM33, CDK5RAP1, RP11-113C12.4, RRN3P1, DEFB108B, CTD-2014N11.1, AC016734.2, SUPT20HL2, RP11-126O22.6, CARMIL3, RP11-718B12.1, SACK1C, BTBD6P1, FNTB, RP11-798G7.4, JMY, CYP3A43, ARHGDIG, FAM27D1, TRIM60, NFATC3, PECR,
PRELID1P1, S1PR4, ZNF382, AC096582.9, ZNF529, RPL7P50, GGNBP1, NBPF17P, RP11-126O22.8, GYPE, RP11-548H18.2, RP11-162O14.1, RP11-162O14.2, RP11-543B16.2, NR2C1, RINL, PSAT1P2, TBC1D29P, RIMS1, CFAP299, RP11-213G2.5, TPT1P3, RP11-33O4.2, SYCP2L, DDX39A,
TSSK2, RPL32P9, SMIM21, DUS3L, PINLYP, FAM117B, BRD8, CTC-484M2.1, CALN1, RP11-383G6.4, RP11-435I10.3, OR2A12, PRKD2, CTD-2265D6.2, RP11-995C19.2, UBE2FP1, ARL8A, BMS1P17, TOGARAM1, NHEJ1, PPP4R3A, KDM2B, ZNF101, NBPF12, RP4-734P14.4,
RBMXP4, RP11-23E10.4, HAUS6P1, HSPA8P4, CCR8, CTD-2651B20.4, XRRA1, RP11-621K7.1, THOC1, RP11-253E3.1, GABRG3, POLN, MAP7D2, NUP35, HIGD2B, PCDHA13, RP11-325E5.4, ZNF724, CNTF, UBE2Q2P2, SYTL4, CH17-60O17.11, IGHVII-44-2D, AC009414.1, THOC5,
NPM1P43, CDC14A, USP9YP21, RPL13AP23, GPX6, GPR21, TRAV9-2, AGGF1P6, MTND1P10, FDXACB1, VAX1, TIAM1, RPH3A, RP11-34P1.1, RPSAP49, CYLD, MID1IP1, FAM131A, HSPD1P3, RPP38, AC129778.2, SLC5A7, RHNO1, APBA2, ZNF551,
RP11-314A20.1, RP11-627K11.1, TSSK3, NR4A2, ZNF233, CIMIP4, HAVCR1, NANOGNB, EP300, RP11-333E13.2, NSDHL, RP11-368M16.9, BTBD6, KCNJ10, CALM1P2, RPSAP13, MIS12, PM20D1, RP11-468E2.4, LRRIQ1, RP11-318K12.1, GDPD4, LINC00674, VN1R20P, KRABD4,
SLC25A19, RP11-762H8.2, FUT3, PABPC1P11, RPL13AP25, RP3-393P12.1, GDI2P1, ZKSCAN5, RP11-561N12.2, RANBP2, GPR63, LGMNP1, ACADL, GUK1, VSTM4, ATP11C, IRF9, COPS7B, MTND6P3, UGT1A7, SMG1P2, CTD-3105H18.14, RP11-380N8.6, IFNG, RP11-104C4.2,
IGHVII-23-1, LRIT3, RP11-548K12.1, SPCS3, MSH3, FAM216B, CALM1P1, ASTE1, SSX3, IGHVII-28-2, POMZP3, GFRAL, KLHL8, PLEKHG7, RFXANK, SETP3, RPGRIP1L, CTA-351J1.1, RPL23AP66, KRTAP9-6, ZNF654, HSPD1P7, RGS22, POU4F2, GPR37L1,
ERICH6, RPL3P12, RP11-204C16.4, MTND4P30, NOL9, ZNF723, GRIN3B, CYSLTR2, FRYL, RP11-1109M24.7, ARSF, IGLON5, ZKSCAN2, KIFBP, HNRNPLP2, TUBB8P10, GPAA1P2, CHRM5, FAM182B, DLX4, GLRA2, CSRNP1, PHLPP1, PTGES3L, YBX1P2
